# cystitis cystica

Organism: Homo sapiens
Source: Harmonizome dataset DISEASES Text-mining Gene-Disease Association Evidence Scores
Set type: disease
Association: gene-disease associations from automated text-mining of biomedical literature
Measurement: association by text-mining

Genes (11):
KRT20, FSCN1, KRT7, ACP3, KLK3, ZNF135, ALK, SYP, GAST, NCAM1, ENO2
